Organism: Homo sapiens
Source: Probes & Drugs

Targets (5):
- CCNE1 (cyclin E1): biochemical pActivity 5.66
- CDC7 (cell division cycle 7): biochemical pActivity 8.7
- CDK2 (cyclin dependent kinase 2): biochemical pActivity 5.66
- DBF4 (DBF4-CDC7 kinase regulatory subunit): biochemical pActivity 8.7
- ROCK1 (Rho associated coiled-coil containing protein kinase 1): biochemical pActivity 5.54

Compound: PD134138
